Organism: Homo sapiens
Source: Enrichr library Jensen DISEASES Curated 2025
Set type: genes associated with a disease
Resource: http://diseases.jensenlab.org/

Genes (11):
- WT1 (WT1 transcription factor)
- SAA2 (serum amyloid A2)
- DGCR8 (DGCR8 microprocessor complex subunit)
- AMER1 (APC membrane recruitment protein 1)
- REST (RE1 silencing transcription factor)
- CTNNB1 (catenin beta 1)
- POU6F2 (POU class 6 homeobox 2)
- SAA1 (serum amyloid A1)
- TP53 (tumor protein p53)
- IGF2 (insulin like growth factor 2)
- DROSHA (drosha ribonuclease III)

Gene set: KIDNEY CANCER
